Organism: Canis lupus familiaris
Source: Gene Ontology annotations
Aspect: biological process
Evidence codes: IBA biological aspect of ancestor; IEA electronic annotation

Genes annotated directly (8):
- ANKRD13C (ankyrin repeat domain 13C): involved in, IEA
- ERLEC1 (endoplasmic reticulum lectin 1): involved in, IBA
- KDELR1: involved in, IEA; IBA
- KDELR2: involved in, IEA; IBA
- KDELR3: involved in, IEA
- LOC609055 (protein RER1-like): involved in, IBA; IEA
- OS9 (OS9 endoplasmic reticulum lectin): involved in, IBA; IEA
- RER1: involved in, IBA; IEA

GO term: protein retention in ER lumen
The retention in the endoplasmic reticulum (ER) lumen of soluble resident proteins. Sorting receptors retrieve proteins with ER localization signals, such as KDEL and HDEL sequences or some transmembrane domains, that have escaped to the cis-Golgi network and return them to the ER. Abnormally folded proteins and unassembled subunits are also selectively retained in the ER.
Identifier: GO:0006621
Parent terms: is a maintenance of protein localization in endoplasmic reticulum
